KLF1 (KLF transcription factor 1)
Homo sapiens, ChEA3 tissue library, cervix

Content: genes co-expressed with the factor in samples of this tissue

Co-expressed genes (300):
CT45A10, TGIF2-RAB5IF, TIMP4, CYC1, H2BC27P, HTRA2, APEH, AC073621.2, YARS2, CLCNKB, C8orf33, YRDC, GAGE12H, FANCG, NUP88, UROD, XAGE2, HGH1, RPSA, DDB1, TMEM52, CT45A3, TRIB3, MAF1, GRAPL,
AFG3L2, ATRIP, CCT5, NT5C1A, RAB34, MRPS16, TARBP2, SLC39A1, SRPRB, DALRD3, RP11-810P12.1, INTS10, ZDHHC16, FASTKD4, KLHL41, FDFT1, TCTA, SNAP47, GDF6, USP39, H1-2, GCDH, ZMYND19, JMJD4, ELP6,
DDX56, CDK2, MAD2L2, ATP6V0B, SENP3, POC1A, RNASEH2C, NNMT, SNX17, CENPM, CDC25A, CDC25C, KRT10-AS1, HEXIM2, H1-4, RCC1, PFKM, RRM1, GOT1, LRRC14, COMMD5, DXO, KANSL2, CDC6, NTMT1,
TOE1, PSAT1, ELOVL2, H3C8, DHX8, PMS2P7, RERG, TSR1, HTATIP2, MUS81, PYCR3, SFMBT1, EFTUD2, AGRP, ELP5, UQCRC1, ZBTB48, ELAC2, STOM, CDC45, DNAJC12, ACTG1P20, TMED3, H1-6, RP11-216L13.21,
IMPDH2, PVR, HACL1, HROB, STYXL2, CCNE1, KNSTRN, MMAB, C10orf95, EBP, LPL, TUBA1B, CYB561D2, C1QBP, MCM7, MCRS1, B9D1, TRAF4, THAP7, ZNF8-ERVK3-1, MARS2, ARFGAP2, LDHB, H4C5, CPSF4,
C22orf15, THA1P, H2AC25, SARS1, PIR, CTC-398G3.1, ATP5F1B, RARS1, AURKB, MMS19, PUF60, TMEM101, ST13P21, RUVBL1, ARMC7, SUPV3L1, SPAG5, PIGV, WDR77, LARS2, PSMD13, SPATA24, ENSAP2, GFUS, HPS6,
TRAPPC14, H4C8, MPV17, SHARPIN, CLPB, DDT, TIGD5, MTFP1, GUCD1, H2BC15, NIF3L1, PHB2, WDR25, SYTL5, BOP1, TMEM205, ODC1, LMAN2L, H4C3, MRM3, RETREG3, RP11-864I4.1, CETP, ARFIP2, GGT2P,
OXLD1, SLC33A2, MCAM, BOLA1, PUSL1, PPT2, IFRD2, KBTBD4, PGAP2, GEMIN5, LENG9, RTL6, GMPPB, LDHAP4, AIF1L, SLC25A3, DRG1, EXOSC2, SNRPN, C8orf82, CCT2, NCAPD2, TEDC2, NUP188, HASPIN,
MTRR, NDUFS3, SFXN4, EXOSC7, RP5-850E9.3, NEUROG2, H2AC11, PMS2P2, EIF4E1B, NLE1, TMX2, ATF4, FLAD1, TRMT2A, HSD17B8, ABHD14A-ACY1, COASY, GTF3C4, ABCF3, BTD, YIF1A, SNRNP40, PTDSS2, USP19, KAZALD1,
H2AC7, PRDX4, RANBP1, DNAJB12, RHEBL1, CTH, LINC03040, DRG2, ADSL, PDE1A, RMND5A, NUDT8, MLH1, POLR2H, B3GALT6, RP11-114H24.4, RGS9BP, RPL23, MTCH2, TRIM80P, NDUFAF8, MAGEA6, RIC8A, CT45A6, LSM4,
TIMM29, FDPS, TIMM44, RPP25, TAS1R1, GSTM3, MRPS18B, PLEKHJ1, RIMBP3, ACSS2, POLG, GPS2P1, INHBE, WRAP53, PRPSAP2, PSMC3, KRT18, SYBU, BZW2, ZNF324B, ALDH18A1, SHMT1, RCE1, RP11-727F15.14, THOC5,
C19orf67, CLNS1A, KIF20A, MRRF, TOR2A, HCCS, H3C2, SSC4D, CCNB2, TSSC4, SH2D6, PSPH, PRKAG1, BLTP2, ANAPC7, H2BC8, TBL2, PSMB5, LGI3, RAN, PLA2G3, AP5B1, PAXX, KIF2C, HSD17B10
